GO term: GET complex
Species: Candida albicans SC5314
Database: Gene Ontology annotations
Description: An endoplasmic reticulum protein-containing complex that is conserved in eukaryotics and that mediates the insertion of tail-anchored proteins into the ER membrane. In yeast, includes Get1p, Get2p and Get3p proteins.
Identifier: GO:0043529
Parent terms: is a endoplasmic reticulum protein-containing complex
Aspect: cellular component
Evidence codes: IBA biological aspect of ancestor

Genes annotated directly (2):
- CAALFM_C102760WA (guanine nucleotide exchange factor): part of, IBA
- CAALFM_C200320WA (GET complex subunit): part of, IBA
